Organism: Gallus gallus
Source: Gene Ontology annotations
Aspect: biological process
Evidence codes: IEA electronic annotation

Genes annotated directly (3):
- FASLG (Fas ligand (TNF superfamily, member 6)): involved in, IEA
- LMBR1L (limb development membrane protein 1 like): involved in, IEA
- LOC107050199 (transcription factor COE1-like): involved in, IEA

Further genes annotated to more specific terms (3):
- SIVA1 (SIVA1 apoptosis inducing factor)
- FAS
- GLI3 (GLI family zinc finger 3)

GO term: T cell apoptotic process
Any apoptotic process in a T cell, a type of lymphocyte whose defining characteristic is the expression of a T cell receptor complex.
Identifier: GO:0070231
Synonyms: programmed cell death of T cells by apoptosis; T lymphocyte apoptosis; T-cell apoptosis; T-lymphocyte apoptosis
Parent terms: is a lymphocyte apoptotic process
Child terms with annotated genes: activation-induced cell death of T cells (2); thymocyte apoptotic process (1)
